GO term: tropomyosin binding
Species: Caenorhabditis elegans
Database: Gene Ontology annotations
Description: Binding to tropomyosin, a protein associated with actin filaments both in cytoplasm and, in association with troponin, in the thin filament of striated muscle.
Identifier: GO:0005523
Parent terms: is a cytoskeletal protein binding
Aspect: molecular function
Evidence codes: IBA biological aspect of ancestor; IEA electronic annotation

Genes annotated directly (2):
- tmd-2 (Tropomodulin): enables, IEA; IBA
- unc-94 (Tropomodulin): enables, IEA; IBA

Genes annotated directly: enables, IBA (4):
- tnt-4 (Troponin T, skeletal muscle)
- tnt-2 (Troponin T)
- mup-2 (Troponin T)
- tnt-3 (TropoNin T;Troponin T)
